positive regulation of leukocyte migration
Gallus gallus, Gene Ontology annotations

Any process that activates or increases the frequency, rate, or extent of leukocyte migration.

Identifier: GO:0002687
Synonyms: positive regulation of immune cell migration; positive regulation of leucocyte migration; up regulation of leukocyte migration; up-regulation of leukocyte migration; upregulation of leukocyte migration
Parent terms: is a positive regulation of immune system process; is a regulation of leukocyte migration; is a positive regulation of cell migration
Regulates: positively regulates leukocyte migration
Child terms with annotated genes: positive regulation of leukocyte chemotaxis (34); positive regulation of cellular extravasation (8); positive regulation of mononuclear cell migration (31); positive regulation of neutrophil migration (13); positive regulation of eosinophil migration (1)
Aspect: biological process
Evidence codes: IEA electronic annotation

Genes annotated directly (1):
- NCKAP1L (NCK associated protein 1 like): involved in, IEA

Further genes annotated to more specific terms (51):
ABL1 ADAM10 ADAM17 ADAM8 ANO6 APP ASCL2 C1QBP CALR CCR2 CCR5 CD74 CD99 CMKLR1 CREB3L4 DAPK2 DNM1L DOCK8 EDN2 EDN3 F7 FADD FUT4 GAS6 IL12A
ITGB3 JAM2 LGALS3 LGMN LYVE1 MADCAM1 MCU MOSPD2 MSTN P4HB PGF PLA2G7 PLVAP PTK2B RAC1 RIPOR2 S100A14 STK39 SWAP70 THY1 TREM2 TRPV4 VEGFA VEGFC WNK1
XG
